# Prenatal Lethality Prior To Heart Atrial Septation MP:0013294

Organism: Mus musculus
Source: Enrichr library MGI Mammalian Phenotype Level 4 2024
Set type: genes associated with a phenotype
Resource: http://www.informatics.jax.org/

Genes (103):
Mettl14, Eng, Xpo1, Wdr59, Naa50, Srpk1, Nufip1, Tulp3, Mab21l2, Pdcd2, Tnnc1, Ttbk2, Zc3h4, Rbbp4, Erg, Ttc7b, Atp5f1e, Riok2, Mapkap1, Vcan, Gne, Dsp, Sugp1, Paics, Hdgfl1,
Alg6, Dusp12, Ndrg3, Fhod3, Chmp6, Sfmbt2, Cox5b, Mrps5, Alad, Mtf1, Mthfd2, Traf7, Ctbp2, Vps33a, Pold3, Ufsp2, Tlk2, Atp1b1, Nsa2, Gch1, Dennd1a, Kif3b, MORC2, Ankmy2, Top2a,
Pigl, Rnf31, Rttn, Xpo5, Shox2, Dnajc8, Naa25, Orc1, Fitm2, Dhodh, Dpm1, Cacna1c, Nans, Zfat, Trappc1, Pdss1, Zc3h11a, Ddi2, Brap, Pak1ip1, Atxn10, Tgds, Rnf20, Zc3h13, Cwc22,
Pcnp, Got2, Tedc1, Ctr9, Wrap53, Ubc, Rbm22, Iars2, Ddx6, Rasa3, Denr, Dync2i1, St14, Crispld2, Dzip1l, Hyls1, Fgd5, Cdan1, Pkmyt1, Gapvd1, Polr1b, Myh10, Tbx20, Pam16, Otulin,
Gpx3, Ubtf, Nelfa
